# atypical Gaucher's disease due to saposin C deficiency

Organism: Danio rerio
Source: Alliance of Genome Resources disease annotations
Evidence codes: IEA electronic annotation

A Gaucher's disease that has material basis in compound heterozygous mutation in the PSAP gene on chromosome 10q22.1.

Associated genes (1):
- psap (prosaposin): implicated via orthology, IEA based on PSAP (Hsa)

Identifier: DOID:0110961
Synonyms: atypical Gaucher disease due to saposin C deficiency; GDSAPC
Parent terms: is a Gaucher's disease
